Organism: Homo sapiens
Source: Rat Genome Database disease ontology annotations
Evidence codes: IAGP association of genotype and phenotype

Genes annotated directly (1):
- CHUK (component of inhibitor of nuclear factor kappa B kinase complex): IAGP from ClinVar; IAGP from OMIM

Disease: Bartsocas-Papas Syndrome 2
A severe form of popliteal pterygium disorder characterized by cutaneous webbing across one or more joints, cleft lip and/or palate, syndactyly, and genital malformations. Caused by homozygous mutation in the CHUK gene on chromosome 10q24. (OMIM)
Identifier: DOID:9006857
Synonyms: BPS2; popliteal pterygium syndrome, Bartsocas-Papas type 2
Parent terms: is a popliteal pterygium syndrome
